ATP6V1B2 (Homo sapiens): relations recorded in MSigDB transcription factor motif sets

ATP6V1B2 has its expression controlled by CUX1; JUN; MEIS1; PITX2; SREBF1.